# spondyloarthropathy

Organism: Rattus norvegicus
Source: Rat Genome Database disease ontology annotations
Evidence codes: ISO sequence orthology; ISS sequence or structural similarity

Heterogeneous group of arthritic diseases sharing clinical and radiologic features. They are associated with the HLA-B27 ANTIGEN and some with a triggering infection. Most involve the axial joints in the SPINE, particularly the SACROILIAC JOINT, but can also involve asymmetric peripheral joints. Subsets include ANKYLOSING SPONDYLITIS; REACTIVE ARTHRITIS; PSORIATIC ARTHRITIS; and others.

Genes annotated directly (7):
- Col2a1 (collagen type II alpha 1 chain): ISO PMID:7866404
- Enpp1 (ectonucleotide pyrophosphatase/phosphodiesterase 1): ISS from MouseDO
- Il27 (interleukin 27): ISO PMID:29494633
- Il6 (interleukin 6): ISO PMID:9489833
- RT1-CE13 (RT1 class I, locus CE13): ISO PMID:2257626
- Tnf (tumor necrosis factor): ISS from MouseDO
- Tp53 (tumor protein p53): ISO PMID:29494633

Shown not to apply (1):
RT1-M5

Further genes annotated to more specific terms (61):
Ace, Adipoq, Ano6, Antxr2, Aspn, B2m, Bmp4, Card9, Ccl4, Ccr2, Cd68, Crp, Cyp1a1, Dusp1, Erap1, Fbxl19, Fcgr3a, Igfbp3, Il12b, Il13, Il17a, Il1r2, Il23r, Irak1, Jak2,
Kdm5a, Lrp5, Lta, Mefv, Mir337, Mme, Mmp1, Mmp3, Mthfr, Nod2, Nos2, Nr4a2, Pecam1, Pgf, Psmb9, Ptger4, Ptpn22, RT1-Ba, RT1-Bb, RT1-Db1, RT1-M5, Runx2, Runx3, Skp2, Sod2,
Stat3, Stat4, Tap1, Tap2, Tbkbp1, Thbd, Tlr4, Tlr5, Tnfrsf1b, Traf3ip2, Vip

Identifier: DOID:1123
Synonyms: spondarthropathy; spondylarthrosis; spondyloarthropathies
Parent terms: is a arthropathy
Child terms with annotated genes: reactive arthritis (5); spondylitis (44); psoriatic arthritis (25)
